Organism: Homo sapiens
Source: Enrichr library Jensen COMPARTMENTS
Set type: proteins located in a subcellular compartment
Resource: http://compartments.jensenlab.org/

Genes (38):
VCL, NRCAM, SLC18A3, KISS1R, ADAMTS7, TLN1, ADAM12, CIB2, SGCD, BCAM, LAMA2, CD151, PXN, GAL, HSPG2, NMRK2, PAX7, COMP, CD44, ADAMTS13, DMD, ADAM2, ILK, CIB1, CD82,
ADAM9, TRIM33, SGCG, AGRN, TNC, ALX3, UTRN, LOX, ITGA7, FHL2, PLAU, MET, TGFBI

Gene list: Integrin alpha7-beta1 complex
